microRNA set: Ramp1
Species: Mus musculus
Database: miEAA, miRTarBase mature

microRNAs (4):
- mmu-miR-706
- mmu-miR-10a-5p
- mmu-miR-339-5p
- mmu-miR-10b-5p
